# Vortioxetine

Organism: Homo sapiens
Source: Enrichr library MAGMA Drugs and Diseases
Set type: genes mapped to variants associated with a trait
Resource: https://github.com/nybell/drugsets/tree/main/DATA/GENESETS

Genes (10):
- CYP2D6 (cytochrome P450 family 2 subfamily D member 6 (gene/pseudogene))
- HTR3A (5-hydroxytryptamine receptor 3A)
- HTR6 (5-hydroxytryptamine receptor 6)
- HTR1A (5-hydroxytryptamine receptor 1A)
- HTR2A (5-hydroxytryptamine receptor 2A)
- HTR2C (5-hydroxytryptamine receptor 2C)
- HTR5A (5-hydroxytryptamine receptor 5A)
- HTR7 (5-hydroxytryptamine receptor 7)
- SLC6A4 (solute carrier family 6 member 4)
- HTR1B (5-hydroxytryptamine receptor 1B)
